# sterol biosynthetic process

Organism: Caenorhabditis elegans
Source: Gene Ontology annotations
Aspect: biological process
Evidence codes: IBA biological aspect of ancestor; IEA electronic annotation; IMP mutant phenotype

The chemical reactions and pathways resulting in the formation of sterols, steroids with one or more hydroxyl groups and a hydrocarbon side-chain in the molecule.

Genes annotated directly (2):
- dhcr-7 (7-dehydrocholesterol reductase): involved in, IEA
- hsd-1 (3beta-hydroxysteroid dehydrogenase/Delta(5)-Delta(4) isomerase 1): involved in, IMP PMID:18495818

Genes annotated directly: involved in, IBA (4):
F49E12.10, strm-1, drd-1, hmgr-1

Further genes annotated to more specific terms (5):
- dhcr-24 (Delta(24)-sterol reductase;Delta(24)-sterol reductase homolog dhcr-24)
- F32D8.13 (Phosphomevalonate kinase)
- F35C8.5 (Cholesterol 25-hydroxylase-like protein)
- mvk-1 (GHMP kinase C-terminal domain-containing protein)
- Y48B6A.13 (Diphosphomevalonate decarboxylase)

Identifier: GO:0016126
Synonyms: sterol anabolism; sterol biosynthesis; sterol formation; sterol synthesis
Parent terms: is a steroid biosynthetic process; is a sterol metabolic process
Child terms with annotated genes: cholesterol biosynthetic process (5); zymosterol biosynthetic process (1)
